Organism: Homo sapiens
Source: miEAA, NPInter mature

microRNAs (1):
- hsa-miR-301a-3p

microRNA set: PPIB
